GO term: metalloendopeptidase inhibitor activity
Species: Homo sapiens
Database: Gene Ontology annotations
Description: Binds to and stops, prevents or reduces the activity of metalloendopeptidases, enzymes that catalyze the hydrolysis of nonterminal peptide bonds in a polypeptide chain and contain a chelated metal ion at their active sites which is essential to their catalytic activity.
Identifier: GO:0008191
Parent terms: is a endopeptidase inhibitor activity
Aspect: molecular function
Evidence codes: IBA biological aspect of ancestor; IDA direct assay; IEA electronic annotation; ISS sequence or structural similarity; NAS non-traceable author statement; TAS traceable author statement

Genes annotated directly (15):
- BST2 (bone marrow stromal cell antigen 2): enables, IDA PMID:22065321; IBA
- RARRES1 (retinoic acid receptor responder 1): enables, IBA
- COL4A3 (collagen type IV alpha 3 chain): enables, NAS PMID:10766752
- TIMP1 (TIMP metallopeptidase inhibitor 1): enables, IDA PMID:12714508; IDA PMID:3903517; IEA; IBA
- SPOCK3 (SPARC (osteonectin), cwcv and kazal like domains proteoglycan 3): enables, IDA PMID:11751414; TAS PMID:12810672; IBA; IEA
- SPOCK1 (SPARC (osteonectin), cwcv and kazal like domains proteoglycan 1): enables, IDA PMID:11751414; IBA; IEA
- TIMP4 (TIMP metallopeptidase inhibitor 4): enables, NAS PMID:8939999; IEA; IBA
- SPOCK2 (SPARC (osteonectin), cwcv and kazal like domains proteoglycan 2): enables, TAS (has input MMP16; has input MMP14) PMID:12810672; IBA
- LXN (latexin): enables, IBA; IEA
- FETUB (fetuin B): enables, ISS; IBA; IEA
- MIMS1 (mitochondrial inner membrane structural 1): enables, ISS (part of mitochondrial inner membrane fusion; part of adaptive thermogenesis; occurs in brown adipocyte; occurs in mitochondrial inner membrane; has input YME1L1); IEA
- RECK (reversion inducing cysteine rich protein with kazal motifs): enables, IDA PMID:18194466; IDA (has input ADAM10; part of positive regulation of amyloid precursor protein biosynthetic process) PMID:33731436; IEA
- TIMP2 (TIMP metallopeptidase inhibitor 2): enables, TAS PMID:8810321; IEA; IBA
- NGF (nerve growth factor): enables, IDA PMID:20164177
- TIMP3 (TIMP metallopeptidase inhibitor 3): enables, TAS (has input ADAM17) PMID:18638486; IEA; IBA
